# sacculus

Organism: Drosophila melanogaster
Source: Alliance of Genome Resources curated wild-type expression

A three-chambered pit organ on antennal segment 3 that contains many sensilla. It extends ventrodorsally, with an opening to the posterior side of the antennal segment (Shanbhag et al., 1995).

Genes expressed here (11):
- sd (scalloped): (adult stage, RNA in situ) PMID:1547938; (adult stage, in situ reporter) PMID:1547938
- Ir40a (Ionotropic receptor 40a): (adult stage, RNA in situ) PMID:19135896
- Obp59a (Odorant-binding protein 59a): (adult stage, RNA in situ) PMID:27845621
- Ir93a (Ionotropic receptor 93a): (adult stage, RNA in situ) PMID:19135896
- Os-C (Os-C): (adult stage, transcript expression) PMID:8206941
- a10 (antennal protein 10): (adult stage, RNA in situ) PMID:7545907; (adult stage, transcript expression) PMID:8206941
- Obp84a (Odorant-binding protein 84a): (adult stage, RNA in situ) PMID:27845621
- Ir64a (Ionotropic receptor 64a): (adult stage, RNA in situ) PMID:19135896
- Ir68a (Ionotropic receptor 68a): (adult stage, in situ reporter) PMID:28736172
- brv1 (brivido-1): (adult stage, in situ reporter) PMID:21335241
- Ir21a (Ionotropic receptor 21a): (adult stage, RNA in situ) PMID:19135896

Further genes annotated to more specific terms (4):
- Amt (Ammonium transporter)
- eys (eyes shut)
- Ir25a (Ionotropic receptor 25a)
- Ir8a (Ionotropic receptor 8a)

Identifier: FBbt:00004179
Parent terms: is a antennal segment 3 sense organ; is a external compound sense organ
Child terms with annotated genes: chamber I of sacculus (4); chamber II of sacculus (7); chamber III of sacculus (3); sensillum of sacculus (8)
